regulation of T cell tolerance induction
Rattus norvegicus, Gene Ontology annotations

Any process that modulates the frequency, rate, or extent of T cell tolerance induction.

Identifier: GO:0002664
Synonyms: regulation of T lymphocyte tolerance induction; regulation of T-cell tolerance induction; regulation of T-lymphocyte tolerance induction
Parent terms: is a regulation of tolerance induction
Regulates: regulates T cell tolerance induction
Child terms with annotated genes: negative regulation of T cell tolerance induction (1); positive regulation of T cell tolerance induction (9); regulation of T cell anergy (9); regulation of peripheral T cell tolerance induction (3)
Aspect: biological process
Evidence codes: IBA biological aspect of ancestor; IEA electronic annotation; ISO sequence orthology

Genes annotated directly (1):
- Il2ra (interleukin 2 receptor subunit alpha): involved in, IBA; IEA; ISO

Further genes annotated to more specific terms (14):
- Btla (B and T lymphocyte associated)
- Cblb (Cbl proto-oncogene B)
- Cd3e (CD3 epsilon subunit of T-cell receptor complex)
- Cd86 (CD86 molecule)
- Foxp3 (forkhead box P3)
- Ido1 (indoleamine 2,3-dioxygenase 1)
- Itch (itchy E3 ubiquitin protein ligase)
- Lilrb4 (leukocyte immunoglobulin like receptor B4)
- Nr5a2 (nuclear receptor subfamily 5, group A, member 2)
- Phlpp1 (PH domain and leucine rich repeat protein phosphatase 1)
- RT1-M3-1 (RT1 class Ib, locus M3, gene 1)
- Runx1 (RUNX family transcription factor 1)
- Tgfbr2 (transforming growth factor, beta receptor 2)
- Tnfrsf14 (TNF receptor superfamily member 14)
